Organism: Caenorhabditis elegans
Source: Alliance of Genome Resources disease annotations
Evidence codes: IEA electronic annotation

Associated genes (1):
- prmn-1 (PRoMiNin (5-transmembrane domain glycoprotein) homolog): implicated via orthology, IEA based on PROM1 (Hsa), Prom1 (Mmu)

Disease: retinitis pigmentosa 41
A retinitis pigmentosa that has material basis in mutation in the PROM1 gene on chromosome 4p15.
Identifier: DOID:0110376
Synonyms: Retinal Degeneration, Autosomal Recessive, Prominin-Related; RP41
Parent terms: is a autosomal recessive disease; is a retinitis pigmentosa
